jaspic acid
Homo sapiens, DSigDB

Evidence: Therapeutic Target Database

Inhibitor (4):
- ALOX15 (arachidonate 15-lipoxygenase)
- ALOX12 (arachidonate 12-lipoxygenase, 12S type)
- ALOX5 (arachidonate 5-lipoxygenase)
- ALOX15B (arachidonate 15-lipoxygenase type B)
